InterPro Predicted Protein Domain Annotations
Organism: Homo sapiens
Source: Harmonizome
Protein domains predicted for gene products based on sequence similarity to known domain signatures

RPL27 (Ribosomal protein L27e)
AFG1L (ATPase, AFG1-like)
THOC7 (THO complex subunit 7/Mft1)
GFRA1, GFRA2 (Glial cell line-derived neurotrophic factor receptor, alpha 1/2)
ATG3 (Autophagy-related protein 3, N-terminal)
TUBGCP3 (Gamma-tubulin complex component/Spindle pole body component)
SUB1 (Transcriptional coactivator p15 (PC4))
CLPB, CLPX (Clp ATPase, C-terminal)
MTHFD1, MTHFD1L (Formate-tetrahydrofolate ligase, FTHFS, conserved site)
GRM1, GRM5 (Metabotropic glutamate receptor, Homer-binding domain)
CHAF1B (Chromatin assembly factor 1 subunit B, C-terminal domain)
SLC26A3 (Solute carrier family 26 member 3 (DRA))
AKNA, AKNAD1 (Transcription factor, AT-hook-containing)
ASPRV1 (Peptidase A2A, retrovirus, catalytic)
SLC24A1 (Sodium/potassium/calcium exchanger 1)
EHD4 (EH domain-containing protein 4)
SH3BGR, SH3BGRL, SH3BGRL2, SH3BGRL3 (SH3-binding, glutamic acid-rich protein)
RAD17 (Checkpoint protein Rad24, fungi/metazoa)
UBXN7 (UBX domain-containing protein 2/7)
POLR1B, POLR2B, POLR3B (RNA polymerase Rpb2, domain 7)
FKTN (Fukutin-related)
POLR1A, POLR2A, POLR3A (RNA polymerase, alpha subunit)
CKB, CKM, CKMT1B, CKMT2, GLUL, LGSN (Glutamine synthetase/guanido kinase, catalytic domain)
POLA1 (DNA polymerase alpha catalytic subunit, N-terminal domain)
FAM53A, FAM53B, FAM53C (Family of FAM53)
TACO1 (Transcriptional regulator TACO1-like, domain 2)
AZIN1, AZIN2, ODC1 (Orn/DAP/Arg decarboxylase 2, N-terminal)
MRPL47 (Ribosomal protein L47, mitochondrial)
GMPS (GMP synthase, C-terminal)
POLR1A, POLR2A, POLR3A (RNA polymerase Rpb1, domain 4)
